# 18662380-S3-ERBB2

Organism: Homo sapiens
Source: Harmonizome dataset GeneSigDB Published Gene Signatures
Set type: PubMedID
Association: gene-PubMedID associations by PubMedID of publication reporting gene signature
Measurement: association by data aggregation

Genes (20):
- ABCC11 (ATP binding cassette subfamily C member 11)
- CDK12 (cyclin dependent kinase 12)
- ERBB2 (erb-b2 receptor tyrosine kinase 2)
- GALNT7 (polypeptide N-acetylgalactosaminyltransferase 7)
- GRB7 (growth factor receptor bound protein 7)
- GSDMB (gasdermin B)
- ITGB6 (integrin subunit beta 6)
- LASP1 (LIM and SH3 protein 1)
- MED1 (mediator complex subunit 1)
- MED24 (mediator complex subunit 24)
- MIEN1 (migration and invasion enhancer 1)
- ORMDL3 (ORMDL sphingolipid biosynthesis regulator 3)
- PCGF2 (polycomb group ring finger 2)
- PGAP3 (post-GPI attachment to proteins phospholipase 3)
- PNMT (phenylethanolamine N-methyltransferase)
- PRODH (proline dehydrogenase 1)
- PSMB3 (proteasome 20S subunit beta 3)
- PSMD3 (proteasome 26S subunit, non-ATPase 3)
- STARD3 (StAR related lipid transfer domain containing 3)
- TCAP (titin-cap)

Study: PMID:18662380
Link: http://genesigdb.org/genesigdb/signaturedetail.jsp?signatureId=18662380-S3-ERBB2
